GO term: Rho-dependent protein serine/threonine kinase activity
Species: Rattus norvegicus
Database: Gene Ontology annotations
Description: Rho GTPase-dependent catalysis of the reaction: ATP + a protein = ADP + a phosphoprotein.
Identifier: GO:0072518
Synonyms: Rho-associated protein kinase activity; ROCK kinase activity
Parent terms: is a protein serine/threonine kinase activity
Aspect: molecular function
Evidence codes: IBA biological aspect of ancestor; ISO sequence orthology

Genes annotated directly (2):
- Rock2 (Rho-associated coiled-coil containing protein kinase 2): enables, IBA; ISO
- Rock1 (Rho-associated coiled-coil containing protein kinase 1): enables, IBA; ISO
